POLR2C
Homo sapiens, miEAA, NPInter mature

microRNAs (21):
hsa-miR-1206 hsa-miR-1253 hsa-miR-126-3p hsa-miR-149-3p hsa-miR-155-3p hsa-miR-192-3p hsa-miR-193b-3p hsa-miR-21-3p hsa-miR-3074-3p hsa-miR-3123 hsa-miR-3127-5p hsa-miR-3150a-3p hsa-miR-3179 hsa-miR-324-3p hsa-miR-4274 hsa-miR-491-3p hsa-miR-603 hsa-miR-616-3p hsa-miR-92a-2-5p hsa-miR-939-5p hsa-miR-96-3p
